# TG(15:0/20:4(5Z,8Z,11Z,14Z)/18:4(6Z,9Z,12Z,15Z))

Organism: Homo sapiens
Source: Harmonizome dataset HMDB Metabolites of Enzymes
Set type: metabolite
Association: protein-metabolite associations by manual literature curation
Measurement: association by literature curation

Genes (34):
CEL, APOB, LIPC, LIPF, PNPLA3, MOGAT2, LIPG, CES1, PNPLA4, CPT1B, PLB1, APOA1, CETP, APOE, PNLIP, MGLL, CPT1A, MOGAT3, P4HB, CD36, APOC3, DGAT1, CPT2, MTTP, LIPE,
APOA5, APOA4, LIPA, LPL, MOGAT1, PNLIPRP2, PNLIPRP1, SLC27A1, DGAT2

Link: http://www.hmdb.ca/metabolites/HMDB43534
